Organism: Homo sapiens
Source: Gene Ontology annotations
Aspect: biological process
Evidence codes: IEP expression pattern

Shown not to apply (1):
- GJD3 (gap junction protein delta 3): involved in, IEP PMID:19168070

GO term: negative regulation of cell communication by electrical coupling involved in cardiac conduction
Any process that stops, prevents or reduces the frequency, rate or extent of cell communication by electrical coupling involved in cardiac conduction.
Identifier: GO:1901845
Synonyms: down regulation of cell communication by electrical coupling involved in cardiac conduction; down-regulation of cell communication by electrical coupling involved in cardiac conduction; downregulation of cell communication by electrical coupling involved in cardiac conduction
Parent terms: is a negative regulation of cell communication by electrical coupling; is a regulation of cell communication by electrical coupling involved in cardiac conduction
Regulates: negatively regulates cell communication by electrical coupling involved in cardiac conduction
